# MP_ABNORMAL_STATIONARY_MOVEMENT

Organism: Mus musculus
Source: MSigDB 2026.2.Mm, Mammalian Phenotype Ontology

altered ability or inability to change body posture or shift a body part

Members (156):
Myo7a Pjvk Lgals3 Chd7 Qki Pex2 Trim44 Ephb2 Rem2 Dab1 Vac14 Zeb1 Yipf1 Foxi1 Bmal1 Neurod1 Cyba Atg4b Mcoln3 Clcn1 Rbpjl Phex Cacna2d2 Cacnb4 Opn4
Clrn1 Cpap Cacng2 Cars2 Hoxd10 Maoa Scx Espn Elmod1 Ush1g Cgas Bloc1s5 Prkn Pou4f3 Nalf2 S1pr2 Pstk Ctnna2 Tbx1 Naxd Ttpa Scyl1 Otc Myo15a Cachd1
Lrig3 Pcca Sipa1 Efnb2 Mir96 Sele Slc25a13 Bloc1s4 Col1a1 Eya1 Kcnq1 Pura Unc5c Scn10a Tmie Sox2 Grid2 Bdnf Ftl1 Cplx2 Snrpn Atp6v1b1 Celsr1 Atp2b2 Jag1
Drd3 Clic5 Mafb Ppfia2 Selp Il6 Ttll1 Whrn Uchl1 Serpinb12 Cdh23 Fezf2 Nox3 Cimap1d Ush1c Pcdh20 Atp2b1 Gfi1 Atf2 Lrp6 Nisch Six1 Srrm4 Noxo1 Otx1
Cdh8 Ap3d1 Kcne1 Cox10 Ubald1 Dst Hgs Herc3 Otog Fign Pou4f1 Wfs1 Thbs2 Bloc1s6 Hmx2 Hpd Ap1g1 Fgf3 Lhfpl5 Ndufs3 Kctd1 Pou4f2 Nptn Timm8a2 Aff1
Elk4 Htra2 Psap Ankfn1 Sptbn4 Vangl2 Col2a1 Ap3b1 Myo6 B4galnt3 Ndufs4 Pcdh15 Lmx1a Tnfaip1 Tbx10 Otop1 Slc12a2 Scn8a Marchf9 Tmc1 Park7 Atp6v0a4 Dnajb9 Slc26a4 Cadm1
Pou3f4 Scn1a Tomt Glra1 Ugt8a Grxcr1

Exact source: MP:0001388
